Organism: Sus scrofa
Source: Gene Ontology annotations
Aspect: cellular component
Evidence codes: IEA electronic annotation

Genes annotated directly: part of, IEA (4):
- FOSL2
- JUN
- JUNB
- NFATC2 (nuclear factor of activated T cells 2)

GO term: transcription factor AP-1 complex
A heterodimeric transcription factor complex composed of proteins from the c-Fos, c-Jun, activating transcription factor (ATF) or JDP families. The subunits contain a basic leucine zipper (bZIP) domain that is essential for dimerization and DNA binding. Jun-Fos heterodimers bind preferentially to a heptamer consensus sequence (TPA responsive element (TRE)), whereas Jun-ATF dimers bind the cyclic AMP responsive element (CRE) to regulate transcription of target genes.
Identifier: GO:0035976
Synonyms: Activating protein 1 complex; AP-1 complex; AP1 complex; transcription factor AP1 complex
Parent terms: is a RNA polymerase II transcription regulator complex
